Organism: Homo sapiens
Source: DISEASES (Jensen lab), knowledge channel; confidence from 1 to 5

Genes annotated directly (3):
- ALX4 (ALX homeobox 4): confidence 5, MedlinePlus
- EXT2 (exostosin glycosyltransferase 2): confidence 5, MedlinePlus
- PHF21A (PHD finger protein 21A): confidence 5, MedlinePlus

Term: Potocki-Shaffer syndrome
A syndrome characterized by craniofacial abnormalities, developmental delay, intellectual disability, multiple exostoses, and biparietal foramina that has material basis in heterozygosity for a contiguous gene deletion on chromosome 11p11.2.
Identifier: DOID:0111687
Synonyms: 11p11.2 deletion; chromosome 11p11.2 deletion syndrome; defect11 syndrome; deletion of chromosome 11p11.2; P11PDS; proximal 11P deletion syndrome
Parent terms: is a chromosomal deletion syndrome; is a hereditary multiple exostoses
